# developmental dysplasia of the hip

Organism: Drosophila melanogaster
Source: Alliance of Genome Resources disease annotations
Evidence codes: IEA electronic annotation

A bone development disease characterized by abnormality of the seating of the femoral head in the acetabulum.

Associated genes (2):
- bon (bonus): implicated via orthology, IEA based on TRIM33 (Hsa)
- LRP1 (LDL receptor protein 1): implicated via orthology, IEA based on LRP1 (Hsa)

Identifier: DOID:0060930
Synonyms: acetabular dysplasia; DDH; developmental hip dysplasia
Parent terms: is a bone development disease; is a Congenital Hip Dislocation
